Set: PMC9700710-41598 2022 24237 MOESM5 ESM.xlsx-CDKN2A NFAT5-KO IM Vs CRE IM-2000-2021 QIAGEN All Rights Reserved NFAT5
Species: Homo sapiens
Database: Enrichr library Rummagene transcription factors
Study: PMC9700710
Set type: gene sets mined from supplementary tables of open-access papers
Resource: https://rummagene.com/

Genes (79):
- A2M (alpha-2-macroglobulin)
- CXCL6 (C-X-C motif chemokine ligand 6)
- CEBPB (CCAAT enhancer binding protein beta)
- CCL11 (C-C motif chemokine ligand 11)
- FHL2 (four and a half LIM domains 2)
- VIM (vimentin)
- HDGFL3 (HDGF like 3)
- SERTAD1 (SERTA domain containing 1)
- CDKN1A (cyclin dependent kinase inhibitor 1A)
- FANCA (FA complementation group A)
- PTGS2 (prostaglandin-endoperoxide synthase 2)
- IGFBP5 (insulin like growth factor binding protein 5)
- LEF1 (lymphoid enhancer binding factor 1)
- DHFR (dihydrofolate reductase)
- GATA3 (GATA binding protein 3)
- BACH2 (BACH transcriptional regulator 2)
- TGFBR3 (transforming growth factor beta receptor 3)
- MMP9 (matrix metallopeptidase 9)
- BCL11A (BCL11 transcription factor A)
- CCL13 (C-C motif chemokine ligand 13)
- TLR4 (toll like receptor 4)
- S100A6 (S100 calcium binding protein A6)
- ASF1B (anti-silencing function 1B histone chaperone)
- CDKN2B (cyclin dependent kinase inhibitor 2B)
- GAS7 (growth arrest specific 7)
- MMP3 (matrix metallopeptidase 3)
- PDGFA (platelet derived growth factor subunit A)
- TGIF1 (TGFB induced factor homeobox 1)
- CAPG (capping actin protein, gelsolin like)
- SOX2 (SRY-box transcription factor 2)
- FLT3 (fms related receptor tyrosine kinase 3)
- VPREB1 (V-set pre-B cell surrogate light chain 1)
- FST (follistatin)
- HUNK (hormonally up-regulated Neu-associated kinase)
- KLK1 (kallikrein 1)
- CCNB1 (cyclin B1)
- LTA (lymphotoxin alpha)
- P4HA2 (prolyl 4-hydroxylase subunit alpha 2)
- CCNE1 (cyclin E1)
- MKI67 (marker of proliferation Ki-67)
- FOXA1 (forkhead box A1)
- ITGB3 (integrin subunit beta 3)
- EFNA1 (ephrin A1)
- CDKN2A (cyclin dependent kinase inhibitor 2A)
- TGFA (transforming growth factor alpha)
- MCM4 (minichromosome maintenance complex component 4)
- AURKB (aurora kinase B)
- TNFRSF1B (TNF receptor superfamily member 1B)
- EPS8 (EGFR pathway substrate 8, signaling adaptor)
- EGR2 (early growth response 2)
- FGF11 (fibroblast growth factor 11)
- CXCL5 (C-X-C motif chemokine ligand 5)
- BBC3 (BCL2 binding component 3)
- CRP (C-reactive protein)
- TP63 (tumor protein p63)
- PTK2B (protein tyrosine kinase 2 beta)
- FGF13 (fibroblast growth factor 13)
- HOXB9 (homeobox B9)
- SERPINE1 (serpin family E member 1)
- IL1R2 (interleukin 1 receptor type 2)
- LGALS3 (galectin 3)
- DUSP1 (dual specificity phosphatase 1)
- CCL8 (C-C motif chemokine ligand 8)
- BTG2 (BTG anti-proliferation factor 2)
- CDCA7L (cell division cycle associated 7 like)
- DHFR2 (dihydrofolate reductase 2)
- GPRC5A (G protein-coupled receptor class C group 5 member A)
- IL36B (interleukin 36 beta)
- DNTT (DNA nucleotidylexotransferase)
- CCL5 (C-C motif chemokine ligand 5)
- BCL11B (BCL11 transcription factor B)
- FMN2 (formin 2)
- CD79B (CD79b molecule)
- NOX4 (NADPH oxidase 4)
- CCL1 (C-C motif chemokine ligand 1)
- PBX3 (PBX homeobox 3)
- IFI35 (interferon induced protein 35)
- CXCR5 (C-X-C motif chemokine receptor 5)
- PGF (placental growth factor)
